Organism: Mus musculus
Source: miEAA, NPInter mature

microRNAs (7):
- mmu-miR-1982-3p
- mmu-miR-207
- mmu-miR-881-3p
- mmu-miR-741-3p
- mmu-miR-3072-3p
- mmu-miR-384-3p
- mmu-miR-216a-5p

microRNA set: Calr
